GO term: pyrimidine nucleobase biosynthetic process
Species: Saccharomyces cerevisiae S288C
Database: Gene Ontology annotations
Description: The chemical reactions and pathways resulting in the formation of pyrimidine nucleobases, 1,3-diazine, organic nitrogenous bases.
Identifier: GO:0019856
Synonyms: pyrimidine base anabolism; pyrimidine base biosynthesis; pyrimidine base biosynthetic process; pyrimidine base formation; pyrimidine base synthesis
Parent terms: is a pyrimidine nucleobase metabolic process; is a nucleobase biosynthetic process; is a pyrimidine-containing compound biosynthetic process
Child terms with annotated genes: 'de novo' pyrimidine nucleobase biosynthetic process (14)
Aspect: biological process
Evidence codes: IBA biological aspect of ancestor; IEA electronic annotation; IMP mutant phenotype

Genes annotated directly (3):
- URA4 (dihydroorotase): involved in, IEA
- URA7 (CTP synthase URA7): involved in, IMP PMID:1753946; IBA
- URA8 (CTP synthase URA8): involved in, IBA

Further genes annotated to more specific terms (11):
- CDC21 (thymidylate synthase)
- CDC8 (bifunctional thymidylate/uridylate kinase)
- CPA1 (carbamoyl-phosphate synthase (glutamine-hydrolyzing) CPA1)
- DUT1 (bifunctional dITP/dUTP diphosphatase)
- URA1 (dihydroorotate dehydrogenase)
- URA10 (orotate phosphoribosyltransferase URA10)
- URA2 (bifunctional carbamoylphosphate synthetase/aspartate transcarbamylase)
- URA3 (orotidine-5'-phosphate decarboxylase)
- URA5 (orotate phosphoribosyltransferase URA5)
- URA6 (bifunctional uridylate/adenylate kinase)
- YNK1 (nucleoside diphosphate kinase)
